Organism: Mus musculus
Source: miEAA, GO Annotations indirect mature

microRNAs (76):
- mmu-let-7b-5p
- mmu-miR-105
- mmu-miR-1191a
- mmu-miR-1192
- mmu-miR-1198-5p
- mmu-miR-1264-3p
- mmu-miR-129-5p
- mmu-miR-133a-3p
- mmu-miR-146a-5p
- mmu-miR-149-5p
- mmu-miR-150-5p
- mmu-miR-15a-5p
- mmu-miR-17-5p
- mmu-miR-181a-5p
- mmu-miR-18a-5p
- mmu-miR-1903
- mmu-miR-190a-5p
- mmu-miR-1964-5p
- mmu-miR-1971
- mmu-miR-1981-5p
- mmu-miR-19b-3p
- mmu-miR-1a-3p
- mmu-miR-223-3p
- mmu-miR-24-3p
- mmu-miR-26a-5p
- mmu-miR-290a-5p
- mmu-miR-291a-3p
- mmu-miR-292a-5p
- mmu-miR-294-3p
- mmu-miR-295-3p
- mmu-miR-296-3p
- mmu-miR-298-5p
- mmu-miR-29a-3p
- mmu-miR-29b-3p
- mmu-miR-301b-3p
- mmu-miR-302a-3p
- mmu-miR-302b-3p
- mmu-miR-302d-3p
- mmu-miR-3064-5p
- mmu-miR-3065-5p
- mmu-miR-3085-3p
- mmu-miR-3087-3p
- mmu-miR-3089-3p
- mmu-miR-3090-5p
- mmu-miR-30a-5p
- mmu-miR-30b-5p
- mmu-miR-30c-5p
- mmu-miR-30d-5p
- mmu-miR-30e-5p
- mmu-miR-3105-3p
- mmu-miR-3110-5p
- mmu-miR-324-3p
- mmu-miR-328-3p
- mmu-miR-329-3p
- mmu-miR-340-5p
- mmu-miR-346-3p
- mmu-miR-3470b
- mmu-miR-362-3p
- mmu-miR-362-5p
- mmu-miR-384-5p
- mmu-miR-3964
- mmu-miR-466d-5p
- mmu-miR-466i-3p
- mmu-miR-466i-5p
- mmu-miR-466k
- mmu-miR-466l-5p
- mmu-miR-494-3p
- mmu-miR-495-3p
- mmu-miR-499-5p
- mmu-miR-5101
- mmu-miR-5125
- mmu-miR-5127
- mmu-miR-541-5p
- mmu-miR-758-3p
- mmu-miR-7b-5p
- mmu-miR-9-5p

microRNA set: postsynaptic modulation of chemical synaptic transmission (GO:0099170)
